Organism: Homo sapiens
Source: Probes & Drugs

Targets (8):
- AMPC: biochemical pActivity 5.3
- CYP1A2 (cytochrome P450 family 1 subfamily A member 2): biochemical pActivity 6.1
- KMT2A (lysine methyltransferase 2A): biochemical pActivity 4.7
- LMNA (lamin A/C): biochemical pActivity 5.9
- MAPK14 (mitogen-activated protein kinase 14): biochemical pActivity 5.5
- MEN1 (menin 1): biochemical pActivity 4.7
- NR1I2 (nuclear receptor subfamily 1 group I member 2): cellular pActivity 5.0
- RORC (RAR related orphan receptor C): biochemical pActivity 4.93

Compound: FENBENDAZOLE
